X-linked deafness 2
Xenopus tropicalis, Alliance of Genome Resources disease annotations

An X-linked nonsyndromic deafness characterized by progressive conductive and sensorineural hearing loss and pathognomonic inner ear anomalies that has material basis in hemizygous or homozygous mutation in POU3F4 or upstream regulatory elements of this gene on chromosome Xq21.1.

Identifier: DOID:0111737
Synonyms: Deafness 3, conductive, with stapes fixation; Deafness, Conductive, with Stapes Fixation; DFN3; DFNX2; mixed deafness with perilymphatic gusher; Nance deafness
Parent terms: is a X-linked nonsyndromic deafness; is a Conductive Hearing Loss
Evidence codes: IEA electronic annotation

Associated genes (1):
- pou3f4 (POU class 3 homeobox 4): implicated via orthology, IEA based on POU3F4 (Hsa)
